appendage
Drosophila melanogaster, Alliance of Genome Resources curated wild-type expression

Organism subdivision that protrudes from the head or trunk.

Identifier: FBbt:00007000
Parent terms: is a organism subdivision; part of adult
Child terms with annotated genes: antenna (228); maxillary palp (54); leg (246); wing (163); haltere (14); appendage segment (282)
Further genes annotated only to more specific terms: 504

Genes expressed here (1):
- Galphaq (G protein alpha subunit q): (adult stage, RT-PCR) PMID:12040057
